Organism: Homo sapiens
Source: Enrichr library Rummagene signatures
Set type: gene sets mined from supplementary tables of open-access papers
Resource: https://rummagene.com/

Labelled up (1241):
PCDHB12, FTCD, BCL2L11, OASL, REL, TFR2, PLCH2, UGT1A3, LAD1, CTAGE1, SEMA6C, FAM78A, MTF2, MCF2L, NPFFR1, IL2RG, RCSD1, GJB1, ARAP3, ACP5, PCDHA1, SCN4A, FCN2, CYP27A1, APOC2,
LRP5, UNCX, DGKG, SLC43A1, CPA3, CYP2A13, WDFY4, KIR2DL4, UGT1A4, SNRK, EMCN, NRARP, LDB2, C7, SULT1A2, MLKL, RPS6KA5, VAMP8, SNCAIP, SULT1A4, RNF144B, TBX21, LAMC3, IGSF6, SELP,
ICA1, TMEM139, TM4SF1, F12, HLA-DRB3, GIMAP8, FRYL, SLC5A4, FES, MAST4, WASH6P, ECHDC3, EXOC3L2, ANXA9, PARP14, TMC7, ARHGAP26, PROC, GRAP, MYCN, ZNF467, LECT2, SPP1, FGA, TGIF2,
ITPKB, GNG4, MYO18A, LINGO1, SELL, ITIH1, SULT1A3, IFI44, POR, PRR29, PRKAR2B, BMF, TBXA2R, RPGR, PCDHA3, PLA2G7, CCM2L, COQ8A, TREM2, NGEF, EGFL7, PTPRE, EFR3B, CRYGS, NRN1L,
AKR1C4, LIPC, UGT1A7, APOH, C4A, GPR151, KLKB1, BMP2, ACRBP, ARID5A, KHK, MIA2, EGFL8, TMEM273, STAP2, LILRB1, LILRA6, NYNRIN, CYP2A7, MTM1, KCNA3, CDH5, ANKRD55, TBC1D30, HYAL2,
DEDD, PREX2, CBFA2T3, CTSE, A1CF, SULT1A1, HS3ST1, STARD8, VSIG2, TRIM15, ZNF22, CSF3R, APOBEC3H, KALRN, ATP1A1, CSF1R, NR5A2, NOSTRIN, CEACAM4, NRG3, TCIM, CFHR2, SCGB3A1, NOTCH1, SPDYE4,
GJB4, ESAM, KCNJ2, HOMER2, ZBP1, S100A8, LLGL2, KLRG1, STAT3, SLC37A2, TSPAN15, TMEM205, SNN, CYP2C19, NUDT11, HSPA12B, NUDT14, CASP12, PTPRB, PCDH12, FERMT3, C1QB, IRF8, FKBP1A, ADAMTS9,
CC2D2B, UGT1A8, PIK3C2A, PAPLN, MS4A6E, SLC18B1, NCF1C, UPK2, TNNI2, AQP7B, IL4R, EPB41L4A, ST14, ORM1, PHOSPHO1, SOX17, SLCO2A1, NPY1R, LEPR, ADAM15, MCTP1, RASGRP4, AQP3, PRG2, GIPC3,
FOS, MMRN2, PCSK4, FUT1, DNAJB13, WASHC1, NEK3, MS4A4A, SPARCL1, LY86, SIGLEC24P, NCOA7, FAM241A, STAB1, RAMP2, RAB3C, ASRGL1, PCDHB13, GHSR, ALB, CEBPE, DKK2, PCDHA4, ATF7IP2, ZNF486,
DENND11, RDX, FAM110D, LTF, MAP2K6, CEACAM7, IPO11, HLA-DRA, AMBP, WASH3P, DPYS, RTN4RL1, ENTPD8, CYP4F12, FGF12, NKAIN1, SLC40A1, EVA1C, TPCN2, PSG9, DOCK8, PLG, NOXO1, SPTLC2, UGT2B28,
SEMA3G, LY75-CD302, MGAT5B, GDPD3, JUN, CEBPA, MCC, ZBTB32, ELMO1, SERPIND1, KIR3DL3, LMO2, BAAT, PLCG2, MRO, KBTBD2, ACSS1, NRROS, CD83, ADRA2B, ATG9B, CR1L, RASAL3, DEFB1, CTAGE15,
RAPGEF1, KLF4, IFNAR2, C1QTNF6, NOS3, RBP7, RALGDS, FXYD6, PCDHAC2, SOX13, ADH1B, FRMD3, ZFTA, MYO7B, LRRC45, STAC3, NLRP6, RAB37, HSD17B6, TCF4, PCDHA5, SEC14L1, SOX7, BMPER, INPP5D,
CYP2C9, KIR2DL5A, CYBB, AFDN, KCNQ1, ACKR5, CEACAM5, FLT4, C5, UGT1A6, NPL, MMRN1, NOVA2, KCNJ16, TGFBR3, CD5L, PIM3, SEMA6B, SAV1, LYL1, ZNF704, TMC6, HLA-DRB4, LHX6, ATP1B2,
MARCKSL1, FAM117A, CHD7, HLA-DRB5, ACSL5, ADGRG3, CCDC88C, PLSCR1, ACVR1B, LYZ, GAS7, CMPK2, CPLX1, ABCG1, DOCK9, SRSF4, EBF4, UPP1, ARHGEF15, HRG, GIPC2, PSG1, GRAPL, GRAMD1C, SORL1,
PSG7, MYOM2, EFNA1, SDCBP2, AOC3, HHEX, TUBB1, PTCH1, VSIR, GALNT18, WASH4P, RHOJ, CRACDL, IFITM3, TTR, TSPAN12, TSPAN14, CCL23, SERPINC1, SCARB1, OR4D11, GMFG, GLTPD2, RSAD2, ID1,
KIR3DP1, TNFRSF10A, ARL15, MGST2, HSPA1A, PAIP2B, PDE4B, PSG6, HPR, CXCL1, PDZK1, APOBEC3D, APOBEC3G, FEV, SSX5, ST6GAL1, ZNF768, OR2AT4, XCL2, EEPD1, HMX3, CLEC1A, SYT15, SKAP1, ADH1A,
ST8SIA4, CYP7B1, APOBEC3B, AFAP1L1, TBXAS1, KAT6A, S100A9, MUC2, NSUN6, ETS2, EXOC6, FOXN2, REC8, BCAM, RNASE1, ANKRD10, IRF7, YPEL2, ERICH5, TCAP, ALOX5AP, SEMA4A, PRXL2A, ITGB4, BEGAIN,
CHRNA5, GBP5, ZNF506, TNFRSF14, RNASE4, LILRA4, EPCAM, PCDHB11, CR1, TFF3, CLDN4, GATM, MPV17L, RSPH10B, FAM221A, CALCRL, MMP15, SMAD7, LMNTD2, C9, ARGLU1, SAMSN1, AADAC, BMPR2, CGNL1,
PDE3B, SSX4B, CYP2C18, GIMAP5, EDN1, TDRP, ITIH2, C2CD4B, PBX2, TMCO6, ANGPT2, CD93, GP6, WAS, NKG7, APOE, HIP1R, WNT11, FXYD2, HID1, SIPA1L2, MS4A7, SKIDA1, CXCL3, CEACAM1,
MFRP, UGT2B17, CCDC69, TLR4, PIK3AP1, HPGD, NAPRT, CTAGE9, ZNF521, UBE2J1, ASGR2, FILIP1, CPVL, RGS2, STIM2, REPIN1, ADCY4, MYBPC3, VTN, SMAD6, CPB2, ITIH4, F11R, FPR3, BCL6B,
TIMD4, LAP3, KIR2DL3, FXYD6P3, PCDHB16, UGT1A5, ST8SIA6, SLC25A37, GJA4, ACSM5, PCDHA6, ACSM3, CDHR5, AKR1C3, CYP4F2, GPD1L, HES1, DENND2A, SEMA3F, PDZD2, APCS, AFM, SLC46A3, APOA1, NTMT2,
ABHD3, TIE1, HLA-DQA2, GABBR1, PCDH17, MGAT4A, SYK, LILRB5, SEMA4C, PSG4, ZNF366, KIF26A, CCL3L1, MDK, PDZK1P1, RGS18, NOD1, CASKIN2, VWF, ITSN2, POU3F3, CARD10, ACE, SEBOX, GSDMD,
IL33, GGTA1, ESRP2, CNTFR, RBP1, MUTYH, PIK3R6, PANK1, FGB, ALDH5A1, RGL3, CPM, GPT, TPSB2, TRIL, CLDN5, TPRKB, TMEM255B, PLIN5, NEIL1, PCDHAC1, SLC10A1, RFK, HLF, HPN,
NR4A2, KIR2DS5, WASH2P, CX3CL1, ERG, RAB17, PLA1A, HECW2, SSX2, TMEM150C, SYT15B, POU5F1, PZP, SNCG, ENTPD1, SEMA4D, RCBTB2, RGS12, SSX4, APOC1, CMIP, FOXO1, TC2N, CCDC149, PPFIA3,
SLC27A3, DGLUCY, ADPRH, RASSF5, NFKBIA, DOCK4, OAS1, LPAR6, CXCL9, NOTCH4, LCP2, JAK3, LFNG, HDHD3, PDE8A, LGALS9B, KIR2DS1, FOLH1, F9, TNFRSF10B, SCARF1, ZNF722, DYNC1I2, ST3GAL4, PLCB2,
CXCL16, AIF1L, SFMBT2, DNAAF11, RAB42, PSD, DDX11, CHST4, CPNE2, SCAMP5, PALMD, F11, TNF, APOL6, APOA2, RPH3AL, SPATA6, ALDH3A2, SOX4, MVB12B, MSL2, GNA14, PAX1, PPP2R5A, PCDHA11,
CLEC7A, ZNF670, FGL1, POMC, TNFRSF10C, FRMD4B, RNF125, MERTK, TNFSF9, SH3BGRL2, NFATC2, APOC3, DDX60, KLHL3, CYP3A5, CMTM8, TEAD4, CYYR1, UNC13D, SPN, NDRG2, RAMP3, PRAP1, CYTH1, CD40,
KMT5C, ABHD6, SLC9A9, KLF1, FOSB, LCN2, KIAA1328, TAMALIN, UGT1A9, PCDHA13, MAB21L2, EPHB4, SIGIRR, CDO1, PPARG, ADAP1, INSR, PDE2A, CCNJL, KIR2DS4, RASIP1, ARHGAP27, SFRP5, SSX3, RAPGEF3,
FOLH1B, RIPK3, FCN1, RASGEF1B, PON3, PSG8, LRIG3, TSPAN18, CCL5, PTCRA, AQP7, SHANK3, NFATC1, UBD, GCA, ITM2A, AMN1, GABRR2, LGALS9C, ACVRL1, WSCD1, HMGCLL1, JUP, CD34, PHKA2,
SIGLEC1, SLC39A5, REEP1, SSX9P, KCNJ15, FCGR3B, CHRNA9, NID1, CDH15, LIPN, FLT1, CYP2B6, REEP6, TNFSF10, PCDHA8, ETS1, IL16, AHSG, CMKLR1, JAG2, FREM1, VASH1, RMND5A, TMEM204, PON1,
MYORG, KIR3DL2, SSX7, FPR2, SHC2, HELT, INHBB, LRFN1, ITGAM, PDE4D, NRN1, APP, NR4A3, SRL, LILRB2, MYCT1, MRC1, FGFR4, NXF3, L3MBTL4, IL10RA, HGD, CEACAM6, NOVA1, NOP53,
KLF15, C5AR2, ALDH2, LILRA2, PPP1R16B, MADD, ELF3, CYP2A6, BTG1, PRODH2, HVCN1, NHERF1, KIF17, GPR4, PAH, RNF44, MYT1, LRRC8B, CCL3, ZNF608, SGK2, HLA-DRB1, TTYH2, RBP4, RASGRP3,
RSPH10B2, DAPK2, SLC12A7, AKR1C1, RASGRP2, ARHGAP31, GNMT, CEACAM3, BMX, NR1H4, DDX3Y, EGR4, TCF23, PRTG, ANGEL1, PLEKHG1, AGMO, ASB9, IL3RA, NRAP, PDGFB, WWTR1, ICAM2, CWF19L2, DDX12P,
THSD7A, TF, ANGPTL3, KLK12, ITGA9, PTPRG, ADAMTS4, ANXA2R, TNIP2, ASPG, CYSLTR1, KIR2DL2, GDPGP1, NOL4L, ABI3, SOX18, UGT2B10, MAOB, KIR2DS2, MYL3, SSX2B, PCDHA9, CLK1, SSX8P, PTPRN2,
GPX2, GALNT14, PRKCQ, CDC50B, FGD5, SELENON, LRATD2, CHKA, STAT5A, OSBP2, C4B, PPT2, STOM, AP1M2, MS4A4E, KCNE5, JPH3, ID2, INPP1, TAL1, SASH3, PPP1R1A, SERPING1, PLVAP, APOB,
HYAL1, KIR2DL5B, ITGAL, PITPNC1, ST6GALNAC3, ZNF711, PRCP, TPSAB1, ARHGAP45, LILRA3, OLFM1, ABCC2, EML1, FKBP1C, KCNQ2, UGT2B7, ATP2A3, ZNF709, XCL1, FRS3, LCP1, LYVE1, CYSLTR2, CD1D, UGT1A10,
PCDHB5, BTNL9, SH3TC1, ID3, CNKSR1, KCNAB3, KLB, ARHGDIB, NUDT10, VMO1, ST3GAL6, APOF, CHMP4C, AQP7P3, CXCR4, PDLIM1, RUNX1T1, MNDA, PLPP3, CES1, C4B_2, CLDN17, EDNRB, MT1X, DOCK6,
ODAD3, TCF15, CGN, ZNF679, C2, PRKD2, ELFN1, CD84, KRT8, SIGLECL1, NPNT, F8, HES5, ZNF735, PSG3, BATF2, PLEKHG5, POU3F4, VIL1, DUSP23, MFNG, MOB2, HSD17B1, PYHIN1, PREX1,
NCF1B, TSPAN7, KNG1, SLC16A13, KDR, HSPA1B, SLC16A14, VCAM1, ACVR2B, KANK3, ATG16L2, SLC25A25, ALDOB, USHBP1, PLXNA2, KIF13B, FOXA1, RAP1GAP, ALDH8A1, PPP1R9A, HARS1, CD74, VAV3, APOBEC3F, GALM,
GIMAP4, KIR2DP1, SERPINA1, HNF1B, CCL18, AGT, IFI44L, SACK1B, EGLN3, DCAF6, DGKE, PTPRC, P2RY13, CTAGE6, PALD1, LY75, GIMAP1, AIF1, TRIB1, DNAAF1, B2M, PLEK, ZDHHC14, CLDN23, TMEM200C,
RBM47, FLOT1, MT2A, SHROOM1, PRDM11, CBX2, TMCC3, PECAM1, TLX2, KCNK5, ABCG2, ICAM4, CLEC14A, REPS2, FREY1, ARHGAP9, HNRNPM, CCL15, SPI1, CLTRN, AGFG2, RAPGEF4, LGALS4, FRAT1, GRB10,
NAB1, CAT, DMTN, TIPE2, TBC1D8, SLC15A1, CDH23, NKX6-3, MADCAM1, S100A16, KIR2DS3, PCDHA7, HNF4G, FGFR3, TNFRSF10D, HLA-DMA, NUDT3, CTAGE8, CD163, SEPHS2, TMEM176B, ADGRG1, TAOK2, IFITM2, LGALS9,
PCDHA10, LRRTM2, PDK4, HAVCR2, HP, DIP2B, EXOC3L1, ZBTB46, SERPINA3, CA2, CTAGE4, CD37, DRD3, F7, DIO1, NAP1L2, DDX11L8, NTS, PARM1, RNF168, CYRIA, KCNA6, KIR2DL1, RESF1, MLXIPL,
SERPINA11, UGT2B15, CCL3L3, SLC13A2, B3GNT5, KIR3DL1, GUCY1A1, CD302, ORM2, SLC11A1, DCAF4L2, SLAIN1, CFHR1, PIK3C2B, UGT1A1, RFTN2, IL27RA, FAM167B, CCDC198, SSX1, ACCS, TRIM75, SEMA6A, IFI27, SNED1,
GIT1, EGR2, SLC44A5, CYP4F11, TRIM47, IFI27L2, OTULINL, UGT2B11, MECOM, RALGAPA2, KLF8, MBOAT1, DCHS1, GAL3ST2, SPOP, MAFB, ADH1C, HAPLN2, CDC14A, JPH4, NNAT, CD209, C1QTNF5, CES1P1, ELK3,
EPC1, TMEM37, ARRB1, SLX4IP, BHLHE40, MAPK11, RALB, DNASE1L3, POU5F1B, TGFBR2, TAF1C, GIMAP6, GPRC5C, GPM6A, CD2AP, PCDHA2, CFAP46, CRHBP, SYNE2, GNG7, CD24, LHX5, LYG2, LBX2, SSX6P,
FAT4, ECSCR, SLC12A1, ZNF692, MEF2C, AKR1C2, SLC5A9, ZNF296, HBEGF, ABCG5, LILRA1, OR2A14, IKZF1, SHROOM4, PIK3CG, PILRB, LRTM1, TSPOAP1, CLIC5, TNP2, DUSP6, SLC22A1, TMTC1, LRRC8C, PRKCH,
ADGRB1, UGT2B4, IFI27L1, HSD17B11, FIZ1, KIR3DS1, GABRD, CXCL2, CTSS, LIPE, EHF, DIPK2B, GCNT2, PTP4A3, PKN3, HKDC1, MAL2, DCAF4, DEFB113, HLA-DQA1, NCF1, RNF144A, EFNB2, SLC2A7, ZNF394,
ROBO4, PHACTR1, C2CD4C, NKX1-2, AKAP1, GIMAP7, HABP2, SH2D3C, PROX1, CMTM7, GCH1, LPCAT3, C3AR1, FYB1, AZGP1, CATIP, TIPE1, CCL21, MYRIP, FCER1G, FGG, CEP290, NPR1, FAM117B, ENPP2,
FAM110A, IQGAP2, MS4A6A, DCAF4L1, GNG11, CFLAR, PCDHB8, GC, TMEM176A, SHE, S1PR1, OIT3, STARD3, ANKRD44, FCGR3A, SPATA13

Set: PMC4694948-oncotarget-06-26729-s006.xlsx-UP In qHSC-Genes Downregulated During Activation Of Human HSCs
Study: PMC4694948
